negative regulation of transforming growth factor beta production
Mus musculus, miEAA, miRPathDB GO Biological process mature

microRNAs (2):
mmu-miR-142a-5p, mmu-miR-186-5p
